# Muenke Syndrome

Organism: Homo sapiens
Source: Enrichr library Rare Diseases AutoRIF Gene Lists
Set type: genes associated with a disease
Resource: https://amp.pharm.mssm.edu/geneshot/

Genes (20):
ABR EFNB1 FGF1 FGF10 FGF2 FGF3 FGF7 FGF8 FGF9 FGFR1 FGFR2 FGFR3 FGFR3P1 IHH MSC NSF OLAH PTCH1 RAB23 TWIST1
